Set: Malignant hyperthermia of anesthesia ORPHA:423
Species: Homo sapiens
Database: Enrichr library Orphanet Augmented 2021
Set type: genes associated with a disease
Resource: http://www.orphadata.org/

Genes (100):
- ABLIM2 (actin binding LIM protein family member 2)
- ACTA1 (actin alpha 1, skeletal muscle)
- ACTN2 (actinin alpha 2)
- ACTN3 (actinin alpha 3)
- ADCY2 (adenylate cyclase 2)
- AMPD1 (adenosine monophosphate deaminase 1)
- AQP4 (aquaporin 4)
- ARPP21 (cAMP regulated phosphoprotein 21)
- ART1 (ADP-ribosyltransferase 1)
- ASB10 (ankyrin repeat and SOCS box containing 10)
- ASB5 (ankyrin repeat and SOCS box containing 5)
- ATP1A2 (ATPase Na+/K+ transporting subunit alpha 2)
- C10orf71 (chromosome 10 open reading frame 71)
- CACNA1S (calcium voltage-gated channel subunit alpha1 S)
- CACNG1 (calcium voltage-gated channel auxiliary subunit gamma 1)
- CADM2 (cell adhesion molecule 2)
- CAMK2A (calcium/calmodulin dependent protein kinase II alpha)
- CASQ1 (calsequestrin 1)
- CASQ2 (calsequestrin 2)
- CAV3 (caveolin 3)
- CHRND (cholinergic receptor nicotinic delta subunit)
- CKM (creatine kinase, M-type)
- CLCN1 (chloride voltage-gated channel 1)
- COX6A2 (cytochrome c oxidase subunit 6A2)
- CTNNA3 (catenin alpha 3)
- CTXN3 (cortexin 3)
- DES (desmin)
- DHRS7C (dehydrogenase/reductase 7C)
- DUSP13B (dual specificity phosphatase 13B)
- DUSP26 (dual specificity phosphatase 26)
- DUSP29 (dual specificity phosphatase 29)
- FNDC5 (fibronectin type III domain containing 5)
- FXYD1 (FXYD domain containing ion transport regulator 1)
- HHATL (hedgehog acyltransferase like)
- HJV (hemojuvelin BMP co-receptor)
- HRC (histidine rich calcium binding protein)
- KBTBD13 (kelch repeat and BTB domain containing 13)
- KCNT1 (potassium sodium-activated channel subfamily T member 1)
- KLHL40 (kelch like family member 40)
- KLHL41 (kelch like family member 41)
- LDB3 (LIM domain binding 3)
- LGI4 (leucine rich repeat LGI family member 4)
- LMOD2 (leiomodin 2)
- LRRC30 (leucine rich repeat containing 30)
- LRRC3B (leucine rich repeat containing 3B)
- MEGF10 (multiple EGF like domains 10)
- MROH5 (maestro heat like repeat family member 5 (gene/pseudogene))
- MYADML2 (myeloid associated differentiation marker like 2)
- MYBPC1 (myosin binding protein C1)
- MYBPC2 (myosin binding protein C2)
- MYF5 (myogenic factor 5)
- MYF6 (myogenic factor 6)
- MYH1 (myosin heavy chain 1)
- MYH2 (myosin heavy chain 2)
- MYH6 (myosin heavy chain 6)
- MYH7 (myosin heavy chain 7)
- MYH8 (myosin heavy chain 8)
- MYL1 (myosin light chain 1)
- MYL11 (myosin light chain 11)
- MYL2 (myosin light chain 2)
- MYL3 (myosin light chain 3)
- MYO18B (myosin XVIIIB)
- MYOD1 (myogenic differentiation 1)
- MYOG (myogenin)
- MYOM1 (myomesin 1)
- MYOZ1 (myozenin 1)
- NDRG2 (NDRG family member 2)
- NEB (nebulin)
- NMRK2 (nicotinamide riboside kinase 2)
- NRAP (nebulin related anchoring protein)
- NT5C1A (5'-nucleotidase, cytosolic IA)
- OBSCN (obscurin, cytoskeletal calmodulin and titin-interacting RhoGEF)
- OPN4 (opsin 4)
- PAX7 (paired box 7)
- PGAM2 (phosphoglycerate mutase 2)
- PPP1R1A (protein phosphatase 1 regulatory inhibitor subunit 1A)
- PPP1R3A (protein phosphatase 1 regulatory subunit 3A)
- PRKAG3 (protein kinase AMP-activated non-catalytic subunit gamma 3)
- PRSS42P (serine protease 42, pseudogene)
- PYGM (glycogen phosphorylase, muscle associated)
- RBFOX1 (RNA binding fox-1 homolog 1)
- RPL7P3 (ribosomal protein L7 pseudogene 3)
- RXRG (retinoid X receptor gamma)
- RYR1 (ryanodine receptor 1)
- SCN4A (sodium voltage-gated channel alpha subunit 4)
- SGCA (sarcoglycan alpha)
- SLC8A3 (solute carrier family 8 member A3)
- SLN (sarcolipin)
- SMPX (small muscle protein X-linked)
- SMYD1 (SET and MYND domain containing 1)
- SRL (sarcalumenin)
- STYXL2 (serine/threonine/tyrosine interacting like 2)
- TNNC2 (troponin C2, fast skeletal type)
- TNNT3 (troponin T3, fast skeletal type)
- TRDN (triadin)
- TRIM54 (tripartite motif containing 54)
- UNC45B (unc-45 myosin chaperone B)
- VGLL2 (vestigial like family member 2)
- XIRP2 (xin actin binding repeat containing 2)
- YIPF7 (Yip1 domain family member 7)
